Kinase: JAK3 (Janus kinase 3)
Species: Homo sapiens
Database: KEA3, STRING library
Content: functional partners from STRING

Associated proteins (1606):
ACTB, PTK2, TET1, PTPRM, SPEN, GDF15, ASB6, BIRC3, IL20RA, IFNA1, KLF10, GNAS, PPP2CA, PP2D1, PIK3CD, SUZ12, ARL3, IGF1, TSSK3, RASL10A, EYA1, TNFRSF9, CLCF1, BCL3, TUBA4A,
DOK2, ITSN2, HCK, FOXG1, RAB4A, FMNL1, RAP2A, LRRC26, CX3CR1, DOCK8, AK2, CD40LG, WASL, CCL24, BMP3, LLGL1, CLIC1, GDF1, WEE1, WRNIP1, SOCS3, SAMSN1, FOXP3, CCL17, WNT2,
SPI1, ID2, NFATC2, IL18RAP, RNASEL, U2AF1L4, EIF4ENIF1, KMT2D, SPTLC1, LRPPRC, SMAD2, ITSN1, RPL10L, CD5, CD52, LONRF2, FASLG, FGFR2, SOCS5, MSN, MICA, ARHGAP9, SGMS1, CEBPB, RGS8,
ITGAM, CXCL13, UAP1, YWHAE, IL17A, EIF4G1, RGS11, KRAS, IL3, CD69, EPS15, PDCD1LG2, SOCS7, HCRT, DNMT3A, GDF10, PTPRN, ARL1, RASD2, BTG3, RABGEF1, CCR6, SPON2, PGM1, BTK,
CABIN1, ICOS, REM1, LRIT3, WAS, PASK, FOS, CCR3, UBE2G1, VPREB1, ERBB3, NOTCH3, PPP2R5D, STAM, MRC1, TNS1, IL12RB2, NFKBIZ, PRDM15, CPAMD8, HSPA1L, IRF3, TNFRSF13C, ARL10, BPTF,
HUNK, ZNF618, RGS18, INPP5B, TCF7L2, BMP8A, SCN7A, TYROBP, RCSD1, RND1, KDM6B, ACKR3, NCOA6, ZEB2, SLC6A7, CDC42, PDHX, PPM1B, FCGR2A, TNFSF13B, NCR2, SOCS6, GFAP, KIF11, WNT1,
TP53RK, NRROS, PPM1D, DERL3, DICER1, AIF1, PARP1, EFNB1, SRF, RALA, CFL2, PTPN14, PTGER4, GAB4, PRKCB, PAK1, TRIB1, IL18BP, AXIN1, MRPL16, PPP6C, CLIP4, PARD6A, PRM2, IL2RB,
CCRL2, PPM1A, CD2, PIAS4, BCL2L1, NME2, PLCD4, RGS9, MCM4, NHERF1, SLC2A3, RHEB, EFNB2, HERC6, ENO2, CTSL, MAP2K7, PPM1F, IRAK3, CDKN2A, GNA11, IDH2, SIRT1, ARL17B, MAP3K15,
CCR2, RHOA, ALG11, CCDC134, MAPK14, ARF6, NF1, SMURF2, RAP1A, BBS1, DYRK3, CSF2RA, PTPRCAP, CCR9, REL, IRF4, RAP2B, HERC5, YWHAH, RPL5, PDGFRA, IL20, NFKBIE, PPM1K, IL9,
TBKBP1, IRF7, SEC61B, SH2D2A, IFNLR1, IL2RA, FKBP3, DMC1, CSF1R, CHKB, PELI3, ICAM1, E2F8, ARL9, CCL27, LEFTY2, TRIB3, DOK1, PIM2, MAGED2, H3-7, STAT5B, TLX3, FLT3, PRKAA1,
RASL11A, CD207, RERGL, IL5RA, PIAS2, YES1, GZMA, BCR, CCDC6, HGF, IL31, CS, CNTFR, DVL3, CSH2, SMARCC2, FOXO1, TLR5, MEF2C, FAM174C, THPO, ZAP70, PATJ, PTPRK, HIF1A,
PARD6B, GAK, GRB10, TSHR, CD79B, ETV6, LRRC4, ROS1, IL19, CCT8, PIDD1, DNAJC6, KLHL6, NAP1L1, PTGS2, SAMD5, IFNA8, SYNJ2, RAB12, APOA1, PKM, ELOC, BMP4, ANKMY2, ETS1,
PIK3R5, LEPR, DLG2, TRIM23, BATF, TAB2, JAG2, ASB3, ILKAP, GRAP, PAK5, SMO, ARG1, NGF, ARL13B, KIT, RAC3, CD34, CNOT3, NOS2, RICTOR, CARD11, PTPRG, CARHSP1, RRAD,
TNFRSF8, CYP1A2, INPPL1, IL3RA, DUSP4, RHOBTB2, CCL21, FOXM1, YWHAQ, XPO1, MPL, CASP8, IGF1R, CNTN5, GIMAP5, MED12, CD276, UBE2D3, TMPRSS6, XRCC3, ATM, ARL4A, TP53, ICOSLG, BCL2A1,
RGS3, IL10, UBE2E1, DHODH, RB1, CCL2, IFNA6, IGF2, CAV1, CALM2, PARD6G, HELZ2, RARA, ALB, CXCL5, RAB11A, UBE2L6, CCL19, CCK, ARL4D, PPP3CB, CRB2, TAGAP, MIB1, NR3C1,
CDKN2B, STK11, AGRN, KDM5A, TRADD, RGS14, CCL26, RHOB, CXCL8, FKBP5, PAK4, SHANK2, ITGA2B, JAK1, LILRB2, C1QBP, TLR8, INS-IGF2, YWHAG, TSSK2, DVL1, LCK, PTCH1, GHR, RHOD,
RNF7, RASAL3, MALT1, IRS4, STAMBP, RRAS2, INHA, PRKCZ, CRP, BCL10, PLCB1, CDK2, SH2B1, CSNK1E, PPP1R16B, FKBP1C, BMX, RGS7, KIF3B, ANKHD1, STK4, TSC2, TRIM59, RAC1, PELI2,
NOTCH2, LIG4, SLC5A5, CDK1, PRSS33, BMP6, ETNK2, ABI2, TNS3, NCR3, LMO1, IFNA2, ZFYVE1, INPP5K, PPEF2, CLIC6, OSMR, NHERF4, TGFB3, RGS2, DAXX, PTPRR, RABL2A, FADD, GTF2B,
HSPA4, MADCAM1, TYK2, RASL12, ERLEC1, STAT6, PDZK1, ITGA1, NUMBL, RIOK1, CISH, CHD7, EHD4, CASP9, DUSP1, CDK6, ASB4, HGS, JARID2, EDN2, CD1C, TLR7, RAP2C, PECAM1, HAVCR2,
MPO, RGS10, HDAC1, KAT2B, TGFB1, TNS2, PTPN13, WDR64, IL15, ITGA4, TRAP1, MYCBP, GDF11, TRAF4, IL31RA, ANXA5, CHKA, LINGO3, ICAM3, IL1B, PTPN20, TLR2, PSD4, PTPRT, PIK3C2A,
DUSP10, ADGRA2, IFNA14, SOS1, LMO2, LCP2, TNF, EGR3, IL33, RGS21, PTPN18, IPCEF1, RHOC, IFNA17, IL13RA2, APOB, GDF2, TYMS, PIK3C2B, NFKBIB, B2M, IFNA10, EGR1, IL20RB, PTPRO,
PPP1CC, PTPN6, CD19, FOXP1, RABL2B, LRRC1, ENO4, IGFBP3, IL12RB1, TNFSF4, CD40, KIF13B, PLD2, IRS2, STRN3, MAP2K1, CSN2, PLCE1, ERBIN, MAP3K5, TAF7, IFI30, ATAT1, HSP90B1, FBXW7,
BCL2L11, POTEF, PPP2R5E, SHC4, CSF3, IL27RA, PTPN23, TAL1, PIK3C2G, DOK4, BRAF, IL10RA, BBS4, PCGF1, LIFR, DERA, RAB25, IFNAR1, PARD3B, RETNLB, SLC40A1, LEFTY1, IRAK4, RHOV, EBF1,
IL9R, PDP1, CD81, MAPK15, IL23R, RGS16, COPS5, NCAM1, MYSM1, TG, DUSP7, AUH, CSF2RB, RFXANK, ARL15, STAP1, EOMES, ITPKC, SLC27A4, PIM3, DLG4, PRKAA2, CCR1, CLIC5, PPP2R3A,
IFNGR1, IKZF1, CASP7, PPP2R5A, CCL22, MAPK9, IL11RA, ACTG1, CXCL3, PDLIM7, ANK3, PPP2R5B, FN1, ANK1, PRLR, EPOR, RHBDL3, RHOBTB3, GSK3B, STAT4, KIAA1614, PDP2, CCL18, SYNJ1, RERG,
ENG, NOTCH1, PREB, NFKB2, KHDRBS1, PIAS1, PHLPP2, ARL17A, MAGI3, UBE2L3, ASPG, TLR4, THAP12, WNT5A, CDKN1B, CD79A, VIL1, PTPN1, ARHGAP27, BRWD3, TKTL2, STK40, ALG1L2, PDZD7, RPS6KB1,
TLR1, IL17RA, CREM, MTPN, TRIM58, RND2, FRS3, CDC25A, FCER1G, SCYL1, CTF1, APC2, IRF8, UBE2I, PTPRH, IL10RB, S1PR1, PLCH2, RAG2, CNTF, EPO, GYS1, GEM, CLIC4, FKBP15,
PIK3CG, LAT, PIK3CA, ZEB1, B3GNT6, BATF3, FGFR3, PLA2G4A, UBE2D4, ARAF, MAP2K4, PIK3R2, IRS1, SRC, IL22, AMH, SDC1, MMP9, WHRN, STUB1, RAG1, ALG1, JAG1, CD83, ECT2L,
CXCL11, SH2D1A, PIAS3, IRAK1, POSTN, FER, MAP3K8, RDX, MAF, SMAD3, CCL4, GPATCH8, LEF1, STAT5A, CREB1, MAPK4, IFIH1, DIRAS1, PTPRA, TLR10, CCND2, MLH1, ELF4, HSPA1B, DUSP22,
ECD, DUSP5, PLCZ1, PELI1, TNFRSF13B, ESR1, DECR1, RIT2, WNT9A, PRDM1, NFKB1, TFRC, H3-3B, DERL1, RNF128, GYS2, ASXL1, PKD1, DNAJC27, RGS1, NFIL3, TLR9, CFL1, SSH3, IL6R,
CDK4, CABYR, CYBA, CUL7, AICDA, CD33, KIF13A, H3-5, MYO18A, RHOH, PTS, CYLD, TSLP, DAAM1, EFNA5, RGS12, LNX2, SSBP2, NUP214, GDF3, IFNA4, CPLANE2, PAX5, RASGRF2, CYB5R3,
EGFLAM, CIITA, RASD1, XCR1, CLIC2, JUN, MPDZ, LPXN, ARF3, NCOA1, PARP14, UBASH3A, BMP15, ASB2, TUBB1, PGK1, SLC11A1, IL17RB, FRAT1, PPP2CB, EGF, ATXN2, ERAS, VDR, IL18,
MYO1F, PLCB3, CDC34, LYL1, A1BG-AS1, MTOR, PTPN7, CD180, WDR12, UBE2C, PPM1E, PLAGL2, ITGB1, ACP2, FCGR2B, PPP3CA, E2F2, INHBC, CXCR5, PTPRD, GRB2, RIGI, ITPKB, PBX1, DDX3X,
INPP5E, HSPA8, RHEBL1, ANKRD17, CCNA2, IL13, PIGA, CD80, PPM1N, TICAM1, LLGL2, PIK3CB, SHC3, LTA, RHOQ, CDKN1A, MAPK13, GZMB, SELP, EFNB3, NRAS, IPMK, NF2, IGHV4-38-2, TLR6,
PPP3CC, NFATC1, DAAM2, PPBP, CD7, IL6ST, HSPBP1, RAB39A, PDGFRB, CCR8, TNFRSF1A, SRSF2, NME8, AGT, TET2, USH1C, CORO1A, KLF2, WNT4, SETD2, STAT1, UBE2D2, RHOF, TBCE, BNIP5,
FRS2, FRMPD2, TAB1, DUOX1, E2F6, NUMA1, CCDC124, MET, PAG1, RAB14, PTGS1, HRAS, CD28, PKN1, IFNA5, SASH1, RAP1B, RBM14, GBP2, E2F3, CALM1, ALK, IL32, FKBP7, CD27,
SEC31A, EPB41, RASGRP1, GDF5, REM2, INSL3, PTPN4, SGK3, HLX, CUL2, PLCL1, CXCL12, CD53, STAT3, PLCG1, LNX1, TNK1, EGFR, VCAM1, CRLF2, GDF6, IKZF3, TXK, RBPJ, FKBP11,
HDAC6, UBE2U, FMN1, DNM2, CRB1, UBE2W, CLK3, RIT1, FKBP6, DIRAS2, IL4R, NCF1, TBX21, LTB, SIL1, MAP3K6, SLC67A1, CASKIN2, EFNA4, EIF4EBP1, PAPLN, CASP1, SMARCB1, ENTPD1, MAP2K2,
HSPG2, EZR, BBS2, ITGAX, NME1-NME2, MAP2K5, TRAF3, IGHV3-11, RGS6, TCF7, ARL8B, ANK2, LILRB1, A2M, PGR, GRIP2, CXCL2, IFNA16, JAK2, PLCG2, CUL1, PCM1, GPN2, TSSK4, CD3G,
DDX41, AFAP1, ACAP1, CXCR2, FRK, ALMS1, IL23A, PTK2B, CELF2, BLK, RORC, PARD3, KIF21B, RHOJ, STAT2, CD72, LIF, IRF1, FSHR, CXCL10, DOK6, SLC11A2, MEFV, SLC35B2, BUB1B-PAK6,
BDNF, CD44, BANF1, P2RY8, CR2, CD4, LEP, SELL, IFNGR2, ELOB, LAMP3, FGF19, CD68, TCL1A, BIRC2, SEL1L, KLRG1, DYRK2, NCF4, TGM2, NIM1K, IKBKG, WDFY4, GCM2, KLRB1,
PDZD2, UGCG, BMP8B, LRRC7, PPP5D1P, FKBP9, BTRC, SH3BP2, GDF9, RHOT2, SGK1, CH25H, SH2B3, E2F4, SLAMF1, PTPN21, CD86, HBZ, PPP1CA, CASP3, NHERF2, RAD51B, CXCR1, INPP5J, DHH,
UBE2N, SOCS1, OS9, ANKRD44, TCF3, CCR5, RAB4B, SASH3, SPNS3, PIM1, GAB2, FAS, MKKS, ATXN2L, ARL11, UBE2E3, HACE1, RNF11, RND3, ARF4, AXIN2, FES, MAPK7, RAD51, EFNA2,
FKBP2, VAV1, RASGRP4, PTPN22, FKBP10, INHBA, TAF5L, KITLG, SLC2A1, ZNF622, ISG15, PRELID3B, RASGRF1, PBRM1, SYNJ2BP, DSTN, CHMP3, SKP1, NRARP, FBXW10, IRF5, TRIM8, GHDC, NCK1, VAV2,
PDPK1, PTPN11, FKBP1A, TRAF1, PPP2R5C, GRIP1, BMP7, UBE2E2, GRID2IP, PTPA, SMAD7, MX1, EML4, RUNX3, ALG2, MYO1G, UHRF2, FKBP14, MAPK10, GRAPL, BCL6, RGS4, RAB7A, ARID1A, FLT1,
PTPRC, CDKN3, SEL1L2, ADGRA3, PI4KB, YTHDC2, ITGB2, GAPDH, PLCD1, BIRC6, CALR, IFNG, PTPRE, PLCB4, NCOA2, RNPS1, RAD51D, PTPRZ1, B3GNT3, NMI, PTPRU, GOT2, CFLAR, CD3D, TNFRSF4,
CBLC, KMT2A, IL22RA2, IL6, KLRC2, IL21R, ZRSR2, PPM1G, YWHAB, IL24, CSH1, UBR5, PRKDC, CD274, IDH1, CCL11, IL11, RALB, OCRL, FKBP1B, DLG5, CCDC8, CXCL1, ARL5A, PLCH1,
FLT3LG, PTPRQ, CD74, PTPN2, IFNA21, KCNMA1, OSM, PTPRS, SOCS2, LGALS3BP, BLNK, CCNE2, KLK11, PPEF1, E2F5, ATR, CCR4, INSR, DOCK2, CCNB1, IFNA7, TNFSF8, ZNF384, ERBB2, KLF4,
NOD2, CHEK1, TNFRSF1B, POMC, ENO3, RELB, RAB11B, RPL10, CEBPA, RRAS, PPP1CB, UBE2S, HSPB3, WNT2B, MDM2, WT1, PKLR, VEGFA, IGHV3-15, DIRAS3, IL26, SCRIB, WNT3A, RGS17, KDM6A,
PTPN12, VRK3, RASGRP3, DUSP6, TGFB2, KLRD1, GATA1, ARPC1A, FOXO3, YAP1, HLA-DQA1, IL21, SETBP1, NCR1, PRL, BMP2, UBE2A, SHC2, EYA4, CAVIN1, MAPK1, ACKR2, NCKAP1L, CCNE1, CD48,
ELAVL1, ARHGAP30, GH1, IKZF4, RAB42, ARL5C, MAGT1, PRF1, NPM1, KLRK1, ENO1, MAPK11, PDCD1, RASL11B, NCK2, EFNA1, CCL5, WNT3, CCND1, HSPA2, MAPK3, SHH, AKT1, TNFRSF18, TNFAIP1,
CASK, EFNA3, PRMT5, SFN, GOPC, CTCF, IRF9, IL2RG, RASGRP2, PIK3R1, HSP90AB1, SMARCA4, MAPK6, CSF2, ARL4C, PHIP, MS4A1, CYBB, IRF2, NCF2, VAV3, RET, GP1BA, PTPRN2, AZI2,
MELK, TRAF6, LAIR1, PTEN, CXCL9, SMAD4, WNT9B, TIA1, FMN2, ETNK1, FGFR1, CREBBP, GNAQ, CD247, RELA, AGRP, CLIC3, ADA, SNX20, PSENEN, SH2B2, HIF3A, IL5, UBE2K, WNT5B,
CRLF3, BTLA, H3-3A, U2AF1, TNFAIP3, BCL11B, SLC27A1, CXCR3, BCOR, UBE2Z, ITK, MNDA, HOXA9, PPP2R3B, SMARCC1, MCL1, EZH2, ATAD2B, ITGAL, GRAP2, NME1, NTF4, PPP5C, ARF5, RAC2,
FKBP4, TOX, ARRDC5, CRY1, ARL8A, ASB1, DCLRE1C, COTL1, NSD1, FYN, CTLA4, CSF1, UBE2J1, UBE2R2, PDZD11, MAPK12, XIAP, CCL3, BRCA2, ARL5B, AGTR1, HSP90AA1, PTPN9, RHOU, CXCR6,
UBE2H, CD37, IL18R1, PTPRF, KMT2B, RGS13, IGHV3-43D, IGDCC3, CSF3R, PAK3, ARID2, RHOG, ARL6, INHBB, FGF2, EDA, KDR, SHB, NFKBID, IL13RA1, PHF6, GFI1, INF2, LYN, GATA2,
TRAF5, EFCAB7, CCR10, NOTCH2NLA, NODAL, NPY, IL7R, GNAI2, PRKCE, AIRE, FOSL1, HSPA1A, INHBE, UBE2T, NKG7, CBL, CRK, RGS19, CAPN2, ARRDC2, TAF5, NR0B2, NCKAP1, CD244, CLPS,
ARHGAP15, BCL2, CSNK2B, IL1RN, HCLS1, TNFSF14, DPM1, SHANK1, RHOT1, MIB2, CYTH4, NFKBIA, UROD, NHEJ1, PPTC7, EP300, ARF1, UBE2O, DERL2, MYD88, DOK3, TRAF7, PIK3R3, SHC1, FRAT2,
TAF7L, FKBP8, TSSK1B, MYB, RAF1, PI3, PXN, EYS, UBE2D1, RSAD2, BMP5, SIN3A, TRIB2, VAPA, RGS5, TNFSF11, SOS2, MYC, TPO, VPS35, PPARG, HCST, SRRT, WDTC1, CD8A,
RAB2A, IFNA13, CHEK2, IFNB1, CERS1, RAB2B, CRKL, UBE2B, ZFYVE19, GATA3, MSTN, SH2D1B, IL7, PLEK, BRWD1, GNLY, ITCH, PSMB9, MDK, DYRK1A, C8B, DVL2, KIF16B, LRIT1, GLIS2,
MX2, TLX1, PNP, PTPRB, TLR3, TNP2, CALM3, IL15RA, RAB39B, IL17F, SMPD1, PTPN3, NLRP3, BMP10, RHOBTB1, PTPRJ, SSH1, GBA1, IL1R1, DLG1, NPS, UGP2, CCND3, CD38, RGS20,
DOK5, RESP18, PAK2, SOCS4, YWHAZ, ARL14, NUMB, MAPK8, CUL5, RALGPS2, CYTIP, SPN, SYK, DLG3, INS, DROSHA, KANK4, PHF20L1, ABL1, CCR7, IGLL5, TAMALIN, RAD51C, FLT4, KIF3A,
IL1R2, ERBB4, MRAS, ABI1, KLRC1, INPP5D, ABI3, UAP1L1, RPTOR, MECP2, TSSK6, IFNL1, CD22, JUND, PPP4C, CTNNB1, LRRK2, CXCR4, IL16, CHMP1B, PLCB2, LAG3, PLCD3, STAM2, CDH1,
IDO1, RASL10B, ZBTB16, IL4, FGR, CNKSR1, PTPN5, IHH, NTF3, FHDC1, CBLB, SELE, SMARCA2, ALG1L1P, TMC8, PPM1L, LRGUK, IFNAR2, PLCL2, IL22RA1, KIF5B, YIPF6, USP32, APC, CD3E,
GDF7, NAP1L4, ARL16, DOK7, IL2, ATP7A
